Organism: Homo sapiens
Source: Harmonizome dataset MiRTarBase microRNA Targets
Set type: microRNA
Association: target gene-microRNA associations from low-throughput or high-throughput microRNA targeting studies
Measurement: association by data aggregation

Genes (2):
UTP20, GFOD1

Gene set: hsa-miR-1276
microRNA 1276. microRNAs (miRNAs) are short (20-24 nt) non-coding RNAs that are involved in post-transcriptional regulation of gene expression in multicellular organisms by affecting both the stability and translation of mRNAs. miRNAs are transcribed by RNA polymerase II as part of capped and polyadenylated primary transcripts (pri-miRNAs) that can be either protein-coding or non-coding. The primary transcript is cleaved by the Drosha ribonuclease III enzyme to produce an approximately 70-nt stem-loop precursor miRNA (pre-miRNA), which is further cleaved by the cytoplasmic Dicer ribonuclease to generate the mature miRNA and antisense miRNA star (miRNA*) products. The mature miRNA is incorporated into a RNA-induced silencing complex (RISC), which recognizes target mRNAs through imperfect base pairing with the miRNA and most commonly results in translational inhibition or destabilization of the target mRNA. The RefSeq represents the predicted microRNA stem-loop. [provided by RefSeq, Sep 2009] (NCBI Entrez Gene Database, 100302121)
Link: http://mirtarbase.mbc.nctu.edu.tw/php/detail.php?mirtid=MIRT035835
